1-aminocyclopropane-1-carboxylate deaminase activity
Aspergillus nidulans FGSC A4, Gene Ontology annotations

Catalysis of the reaction: 1-aminocyclopropane-1-carboxylate + H2O = 2-oxobutanate + NH4.

Identifier: GO:0008660
Parent terms: is a deaminase activity
Aspect: molecular function
Evidence codes: IEA electronic annotation

Genes annotated directly (1):
- ANIA_08899 (putative 1-aminocyclopropane-1-carboxylate deaminase): enables, IEA
